Organism: Rattus norvegicus
Source: miEAA, GO Annotations indirect mature

microRNAs (29):
rno-let-7a-5p, rno-miR-1-3p, rno-miR-106b-5p, rno-miR-127-3p, rno-miR-133a-3p, rno-miR-138-5p, rno-miR-140-5p, rno-miR-15b-5p, rno-miR-16-5p, rno-miR-181a-5p, rno-miR-18a-5p, rno-miR-19b-3p, rno-miR-200a-3p, rno-miR-24-3p, rno-miR-26b-5p, rno-miR-290, rno-miR-29a-3p, rno-miR-29c-3p, rno-miR-30a-5p, rno-miR-30b-5p, rno-miR-30c-5p, rno-miR-322-5p, rno-miR-34a-5p, rno-miR-350, rno-miR-499-5p,
rno-miR-7a-5p, rno-miR-7b, rno-miR-93-5p, rno-miR-9a-5p

microRNA set: DNA damage response (GO:0006974)
